ETV6 (Homo sapiens): relations recorded in curated interaction databases

ETV6 interacts with ACOT12 (BioGRID) [PMID 32296183]; ACTA1 (BioGRID) [PMID 9695962]; AIRIM (BioGRID) [PMID 32296183]; ALMS1 (IntAct/BioGRID) [PMID 35140242]; AP1M1 (IntAct/BioGRID) [PMID 25416956]; ARHGAP32 (IntAct/BioGRID) [PMID 35140242]; AURKA (BioGRID) [PMID 32989298]; AXIN1 (BioGRID) [PMID 26871637]; B4GALT2 (BioGRID) [PMID 33961781]; BCAS2 (BioGRID) [PMID 32296183]; BCR (HPRD) [PMID 15143164]; BRCA1 (IntAct/BioGRID) [PMID 29656893]; BRD4 (BioGRID) [PMID 32416067]; CCNC (BioGRID) [PMID 32296183]; CDC5L (IntAct) [PMID 20467437]; CDK3 (BioGRID) [PMID 32296183]; CDKN1B (BioGRID) [PMID 28158851]; CEP152 (IntAct/BioGRID) [PMID 35140242]; CEP192 (IntAct/BioGRID) [PMID 35140242]; CEP85 (IntAct/BioGRID) [PMID 35140242]; CIB3 (BioGRID) [PMID 32296183]; CKS1B (BioGRID) [PMID 32296183]; CNOT9 (IntAct/BioGRID) [PMID 35140242]; CRKL (BioGRID/HPRD) [PMID 15143164]; CSNK2A1 (BioGRID) [PMID 32296183].
ETV6 interacts with CTBP1 (IntAct) [PMID 31041561]; CXorf38 (BioGRID) [PMID 32296183]; CYLD (IntAct/BioGRID) [PMID 35140242]; DAXX (BioGRID) [PMID 11799127]; DDA1 (BioGRID) [PMID 37689310]; DTX2 (BioGRID) [PMID 32296183]; ECH1 (IntAct/BioGRID) [PMID 35140242]; EGLN3 (IntAct/BioGRID) [PMID 26972000]; ELAVL1 (BioGRID) [PMID 19322201]; ENTR1 (IntAct/BioGRID) [PMID 35140242]; EP300 (BioGRID) [PMID 21357426, 31941781]; ESR1 (IntAct/BioGRID) [PMID 31527615]; ESR2 (BioGRID) [PMID 29509190]; ETV7 (IntAct/BioGRID) [PMID 26186194, 28514442, 33961781, 35140242]; FBLN1 (BioGRID) [PMID 32296183]; FBXL6 (BioGRID) [PMID 18426905]; FLI1 (BioGRID/HPRD) [PMID 9651344]; FLOT1 (IntAct/BioGRID) [PMID 35140242]; FLOT2 (IntAct/BioGRID) [PMID 35140242]; FOXC1 (BioGRID) [PMID 34551306]; GAB2 (BioGRID/HPRD) [PMID 15143164]; GNG13 (BioGRID) [PMID 32296183]; GRB2 (BioGRID/HPRD) [PMID 15143164]; GRHL2 (BioGRID) [PMID 32296183]; GRPEL1 (IntAct/BioGRID) [PMID 35140242].
ETV6 interacts with H3C1 (BioGRID) [PMID 31941781]; H3C10 (BioGRID) [PMID 31941781]; H3C11 (BioGRID) [PMID 31941781]; H3C12 (BioGRID) [PMID 31941781]; H3C2 (BioGRID) [PMID 31941781]; H3C3 (BioGRID) [PMID 31941781]; H3C4 (BioGRID) [PMID 31941781]; H3C6 (BioGRID) [PMID 31941781]; H3C7 (BioGRID) [PMID 31941781]; H3C8 (BioGRID) [PMID 31941781]; HDAC3 (BioGRID) [PMID 11439334]; HDAC6 (IntAct/BioGRID) [PMID 23752268]; HDAC9 (IntAct/BioGRID/HPRD) [PMID 12590135]; HGS (BioGRID) [PMID 32296183]; HMBOX1 (BioGRID) [PMID 32296183]; HMGB3 (BioGRID) [PMID 32296183]; HNRNPUL1 (IntAct/BioGRID) [PMID 35140242]; HOXC8 (BioGRID) [PMID 32296183]; ID3 (BioGRID) [PMID 12054881]; IRF8 (BioGRID) [PMID 17579016]; KAT2B (BioGRID) [PMID 28158851]; KAT5 (BioGRID/HPRD) [PMID 12737628]; KIAA1671 (IntAct/BioGRID) [PMID 35140242]; KLHL13 (BioGRID) [PMID 33961781]; KLHL14 (BioGRID) [PMID 33961781].
ETV6 interacts with KLHL38 (BioGRID) [PMID 32296183]; KLHL9 (BioGRID) [PMID 33961781]; KRTAP10-8 (BioGRID) [PMID 32296183]; KRTAP9-3 (BioGRID) [PMID 32296183]; L3MBTL1 (BioGRID/HPRD) [PMID 12588862]; LARP4 (BioGRID) [PMID 32296183]; LDLRAP1 (BioGRID) [PMID 32296183]; LGALS3BP (IntAct/BioGRID) [PMID 35140242]; LIMD1 (IntAct/BioGRID) [PMID 35140242]; LMNA (IntAct/BioGRID) [PMID 29568061]; LONRF1 (BioGRID) [PMID 32296183]; LRP5 (IntAct/BioGRID) [PMID 26186194, 28514442, 33961781]; LRP6 (IntAct/BioGRID) [PMID 26186194, 28514442, 33961781, 35140242]; MAD2L1 (BioGRID) [PMID 33961781]; MAPK1 (BioGRID) [PMID 22593617]; MAPK9 (BioGRID) [PMID 32296183]; MDC1 (IntAct/BioGRID) [PMID 29656893]; MID1IP1 (IntAct/BioGRID) [PMID 35140242]; MYB (BioGRID) [PMID 11781241]; MYC (IntAct/BioGRID) [PMID 21150319, 35013218]; NCOR1 (BioGRID) [PMID 11001911, 11439334]; NEIL2 (BioGRID) [PMID 32296183]; NFATC2 (BioGRID) [PMID 27637333]; NFE2L2 (IntAct/BioGRID) [PMID 32911434]; NFYC (BioGRID) [PMID 32296183].
ETV6 interacts with NGLY1 (BioGRID) [PMID 32296183]; NID2 (IntAct/BioGRID) [PMID 26186194, 28514442, 33961781]; NKX2-1 (BioGRID) [PMID 28192407]; NTAQ1 (IntAct/BioGRID) [PMID 25416956]; NUP214 (IntAct/BioGRID) [PMID 35140242]; NUP54 (IntAct/BioGRID) [PMID 35140242]; NUP62 (IntAct/BioGRID) [PMID 35140242]; NUP88 (IntAct/BioGRID) [PMID 35140242]; NUP98 (IntAct/BioGRID) [PMID 35140242]; OSGIN1 (BioGRID) [PMID 32296183]; PAX8 (BioGRID) [PMID 33961781]; PDGFRB (BioGRID) [PMID 22262849]; PIAS2 (IntAct/BioGRID) [PMID 35140242]; PIN1 (IntAct/BioGRID) [PMID 16055720, 32296183, 33961781]; PNMA5 (BioGRID) [PMID 32296183]; PPIL4 (IntAct/BioGRID) [PMID 35140242]; PRKN (BioGRID) [PMID 35256949]; RAD52 (BioGRID) [PMID 32296183]; RB1 (BioGRID) [PMID 10197586]; RBM11 (IntAct/BioGRID) [PMID 35140242]; RNF144B (BioGRID) [PMID 32296183]; RUNX1 (BioGRID) [PMID 10455134]; SAE1 (BioGRID) [PMID 32296183]; SEC13 (IntAct/BioGRID) [PMID 35140242]; SEC14L4 (BioGRID) [PMID 32296183].
ETV6 interacts with SEC16A (IntAct/BioGRID) [PMID 35140242]; SIN3A (BioGRID/HPRD) [PMID 11439334, 12527908]; SKP1 (BioGRID) [PMID 18426905]; SMURF1 (BIND/HPRD) [PMID 15761153]; SNRNP40 (BioGRID) [PMID 37689310]; SNW1 (IntAct) [PMID 20467437]; SOCS1 (BioGRID) [PMID 11314018, 29991678]; SOCS3 (BioGRID) [PMID 11314018]; SOX2 (IntAct/BioGRID) [PMID 23667531]; SPATA2 (IntAct/BioGRID) [PMID 35140242]; STAC (BioGRID) [PMID 32296183]; STXBP5L (BioGRID) [PMID 25002582]; SUMO1 (DIP/BioGRID/HPRD) [PMID 11078523, 26871637]; SUMO2 (IntAct/BioGRID) [PMID 35140242]; TAB3 (IntAct/BioGRID) [PMID 35140242]; TBL1Y (IntAct/BioGRID) [PMID 35140242]; TBP (BioGRID) [PMID 10197586]; TIMM13 (IntAct/BioGRID) [PMID 35140242]; TLE3 (BioGRID) [PMID 37689310]; TLE4 (BioGRID) [PMID 10811620, 12153506]; TLK2 (BioGRID) [PMID 32296183]; TNRC6B (IntAct/BioGRID) [PMID 35140242]; TNRC6C (IntAct/BioGRID) [PMID 35140242]; TP53BP1 (IntAct/BioGRID) [PMID 29656893]; TRAF2 (BioGRID) [PMID 26871637].
ETV6 interacts with TRAF3 (IntAct/BioGRID) [PMID 22792062, 33961781, 34591642, 35140242]; TRIP6 (IntAct/BioGRID) [PMID 35140242]; UBE2I (IntAct/DIP/BioGRID/HPRD) [PMID 10377438, 25416956, 32296183]; UBE3A (BioGRID) [PMID 29426014]; UBXN2B (BioGRID) [PMID 32296183]; UBXN7 (BioGRID) [PMID 32296183]; USP7 (IntAct/BioGRID) [PMID 26496610]; VIRMA (BioGRID) [PMID 29507755]; VPS26B (IntAct/BioGRID) [PMID 26496610]; VPS35 (BioGRID) [PMID 35271311]; WDCP (IntAct/BioGRID) [PMID 35140242]; WWP2 (BioGRID) [PMID 31048545]; XPOT (IntAct/BioGRID) [PMID 35140242]; ZMYM2 (IntAct/BioGRID) [PMID 35140242]; ZMYM5 (BioGRID) [PMID 32296183]; ZNF146 (IntAct/BioGRID) [PMID 35140242].